# ZNF708 (zinc finger protein 708)

Organism: Homo sapiens
Source: ChEA3 tissue library, lung
Content: genes co-expressed with the factor in samples of this tissue

Co-expressed genes (300):
ATF7IP, SLFN12L, ZNF441, ARHGAP15, ANKRD44, ANKRD12, ANKRD36B, IKZF3, KIAA0825, MDM4, CENPC, CLEC2D, ZNF292, PPP2R2B, RAPGEF6, GCC2, PARP8, SHPRH, GPR155, KLRD1, SP100, THAP6, ARID4B, SP4, SCAPER,
RESF1, ZNF43, PDE3B, HYCC2, ZNF564, SYNRG, LYST, LNPEP, ESCO1, MCM9, GVINP1, ZNF678, MBD5, STK17B, ANKRD36, PTPN4, DENND1B, EPC1, ZNF430, CNTRL, VPS13B, ATAD2B, XRN1, BAZ2B, SCML4,
N4BP2L2, ZNF91, AGO3, ZNF800, CAMK4, CD84, USP15, CCDC66, DOCK8, DDHD1, STK4, ZNF107, TRDMT1, ZNF506, PIK3C3, TBCK, SENP7, PTPRC, ZNF529, ARAP2, THUMPD1, NPAT, ZNF141, MPV17L, TNRC6B,
PHC3, CBLB, ITGA4, ATRX, CRLF3, CD3G, HELZ, RGPD5, ZNF675, ZNF737, AAK1, SRGAP3, JAK3, SETX, SPN, CA5B, THEMIS, RP11-16E23.4, TMEM229B, ZNF407, ZNF451, KMT2E, ZNF429, ATM, HELB,
CCDC144BP, PPP1R12A, GPR22, LRIG2, ZNF253, EMB, RNF125, CD8A, RASA2, SIDT1, APBB1IP, DNAJB14, PYHIN1, REV3L, REL, ZNF124, PTPN7, S100PBP, GAB3, SEPTIN1, ZC3H6, INO80D, CD2, TUT4, NLRC3,
ABCD2, INPP4B, KLF12, ZNF493, TET2, YAF2, SP140, CD3E, CEP85L, TRAF5, USF3, ZNF33A, ZBTB37, APOBEC3G, ZNF714, BRWD1, RCSD1, TRIM22, TRAF3IP3, TRAC, ZNF681, AC013264.1, CASP8, ZNF254, ZNF559,
PUS7L, PTPN22, CD8B, FAM120B, LINS1, RP11-75L1.2, CHD9, MCOLN2, ZNF826P, ZNF280D, ZNF644, KLRC4-KLRK1, LATS1, RP11-1023L17.1, MORC3, RP11-157K17.5, DENND2D, ZNF80, MAP4K1, RP11-226E21.4, BCL11B, NRDE2, ZFP14, SETD2, PSTPIP1,
SMCHD1, FRYL, ZNF568, CYP20A1, ZNF626, PPIP5K2, TMEM154, SCAF11, MCPH1, ZNF813, ELMO1, GPR171, LRCH3, CORO1A, STAT4, ZNF431, SPG11, FNTA, FBXL20, ZNF264, RNASEL, ZNF426, FYB1, ZNF726, ACAP1,
JMJD1C, PARP15, GPR174, PIK3CG, SLC60A2, PATL2, APOBEC3D, TRIM38, TNFRSF9, UBR1, TERF1, ZNF37BP, PLXDC1, ANKAR, CD37, KAT7, NPIPB4, SCAND2P, SFT2D2, NEK1, LCK, ERCC6L2, CD96, ARSG, TRGV10,
ZNF549, FRG1HP, SIMC1, CXCR3, PPM1K, UBASH3A, RP3-415N12.1, ANGEL2, KLRK1, ZNF562, ZNF555, CARINH, CHST12, AKAP9, ACSF3, KMT2C, LDLRAD4, ZNF557, ITK, ZNF814, RAC2, PVRIG, SZT2, SMG1P1, GVQW1,
SLA, ZNF480, NLRC5, RP11-217O12.1, ZNF808, HLA-L, ODF2L, IPCEF1, CCDC186, SH2D1A, TRBC2, C16orf54, NOPCHAP1, ZNF766, CTD-2554C21.2, ARRDC5, TIGD1, PARP11, TIAM2, TAPBP, PGBD2, PDS5B, ADAM32, USP33, PUS10,
ASPA, ZNF669, ZAP70, AC073333.1, PTPRCAP, FCMR, RP11-705C15.2, RNF115, INTS6, SYTL2, SP140L, CYTH4, SASH3, CELF2, FER, OFD1, CFLAR, POLK, POLR2J3, SLC30A4, LY9, POLR1HASP, ZNF460, TMEM131L, MTO1
